Gene list: Magnesium Ion Homeostasis (GO:0010960)
Species: Homo sapiens
Database: Enrichr library GO Biological Process 2026
Set type: genes annotated to a Gene Ontology biological process
Resource: http://www.geneontology.org/

Genes (9):
ANK3, CNNM1, CNNM2, CNNM3, CNNM4, KCNA1, SLC41A1, TMEM94, TRPM7
